# ZNF235 (zinc finger protein 235)

Organism: Homo sapiens
Source: ChEA3 tissue library, upper GI
Content: genes co-expressed with the factor in samples of this tissue

Co-expressed genes (300):
LRRC4B, GPR137, AC009961.2, NAGA, AC098614.1, RP11-123M21.2, RP4-641G12.3, GPR88, RP11-344P13.3, AC060834.2, KATNB1, PCDHB8, RP11-680H20.1, FSIP1, XXBAC-B476C20.10, RP11-73B8.1, SNRPCP9, DNAJC8, RP11-409K15.1, ACER1, PDE1B, ZNF534, CDC20P1, GSTA9P, CTD-2349B8.1,
PRKN, ZNF782, PCSK4, RAB40B, RPL37P23, ST13P5, PEX11A, DPYSL4, PIGZ, MAU2, RPL7AP71, MMP21, PHF14, RP11-365F18.3, C1orf56, MBTD1, RPS15AP1, RPS7P4, MAST1, BRK1, ZNF485, TMEM205, RP11-165H4.2, RPS18P6, N4BP2L1,
TRAPPC2L, SPACA3, MTARC2, ERG, TBX6, ZNF607, ALDH1A2, TSHZ1, C8orf58, CHRD, RFNG, MBL1P, RPS27AP2, ARL6, AC009133.22, ANKZF1, IMPA2, CTD-2651B20.4, ABCA17P, ERMARD, ABRA, KCNK3, ABAT, MTND1P22, TNRC6A,
DDIT4, ZNF135, SNORC, MEP1B, TMSB4X, WDR97, IL31RA, CTD-2561J22.3, CLEC4A, GCNT1, BBS9, ZNF579, HSPA7, RP11-529K1.3, GCK, GEMIN2, CRYGS, GAS2, JRK, DCAF17, PGAP1, C1D, SPMIP11, RP11-79E3.1, ZGRF1,
BRINP1, RFX7, FICD, MIP, WDR83, CLK2, RPL23AP43, ELMOD3, PDCD2, THSD7A, AC004019.10, ZCCHC9, SYNE4, ASLP1, CD226, LMO4, TMCO6, MAPK7, DPH7, HSPA1B, RPS18P12, RP11-1070B7.3, MGMT, CFDP1, CALCB,
CAMK1D, RP11-252I14.1, AC016712.1, TRIP11, RFTN2, SLC68A2P, TBP, MTF2, ST8SIA5, ABCA10, MRAP2, GDNF, ZHX1-C8orf76, DNAAF8, KCNT2, RPSAP70, PCDHB16, AC138969.4, ZNF595, GAB3, UEVLD, ARRB1, HLA-DQB2, ARB2A, ARGLU1,
NREP, RP11-163G10.2, FBXO40, PRAM1, ZNF90, PPP1R11, FXYD6, RP11-347C12.1, PLEKHG7, TARBP2, RPS6P25, TAFAZZIN, PPIL3, MTND1P32, SCGB1A1, MAGEL2, RP11-9D8.1, NOX3, DRC11, TDG, TARS2, WNT9B, ZNF532, RP11-544A12.5, ACTR3C,
RIMKLA, SLC25A26, FSAF1, H3-5, RPL22L1, FAM171A1, HSCB, SNU13, AADAT, SLC9D1, KIDINS220, BUD13, RP11-428P16.3, SOSTDC1, MOSPD3, FLACC1, ATP6AP1, RFC3, RPL7AP30, ZSCAN20, RP11-40H20.5, CHEK2, PGM3, HTATSF1, ZNF404,
RBM43, THOC1, RRAGB, PYM1, RPS5, GTF2IP1, MTMR7, ZNF584, NAA38, NKRF, PYHIN1, RP5-961K14.2, TPBG, SOX5, PPP2R5C, KCNH7, RP11-54D18.2, NWD1, ADGRG4, BNIP3P33, CD48, PMF1, GDF5-AS1, SGCB, SEC63,
CFAP221, INTS2, CDRT4, RP11-408E1.1, YJEFN3, REC8, RNASET2, RP1-228P16.1, NXNL1, RP11-460G11.2, MTCO1P25, PGF, ADD3, HADH, NFYC, MINDY3, LSMEM2, AC098614.2, ZNF610, BMS1P10, SETP2, NSA2, MRO, ENOPH1, CHAF1B,
KLHL35, CTD-3092A11.1, FBXO24, RP11-52B19.10, PPT2-EGFL8, GUSBP4, HHIPL1, HYAL4, PROCA1, DHFR2, ZNF395, PKDCC, SDR39U1, RGL1, RP11-231C14.4, TLK1, IL10, XXBAC-BCX105D18.9, ZCCHC10, ELN, SMIM30, RANGRF, AC145141.1, RP11-576C12.1, ZNF253,
BRWD3, PMCHL2, SPDEF, KIAA1958, DNAJC28, PDGFRL, RPL37P2, P4HA1, RP11-96C23.11, NSD2, TACO1, FAM20B, BMP5, ERICH1, CTD-2206N4.4, RP3-423B22.5, RNF217, PCID2, HSP90AB4P, TOLLIP, CNDP2, HSPE1, DGKB, RPSAP36, ATP1B2
